Organism: Mus musculus
Source: Mouse Genome Informatics, Mammalian Phenotype annotations of single-gene genotypes

Genes whose perturbation gives this phenotype (3):
- Nrtn (neurturin): Nrtn<tm1Jmi>/Nrtn<tm1Jmi> PMID:10069332
- Phox2b (paired-like homeobox 2b): Phox2b<tm1Jbr>/Phox2b<+> PMID:15150159; Phox2b<Dilp1>/Phox2b<+> PMID:15150159
- Otx2 (orthodenticle homeobox 2): Otx2<tm1Sia>/Otx2<+> PMID:7590242

Phenotype: abnormal ciliary ganglion morphology
any structural anomaly of the parasympathetic ganglia in the orbit behind the eye that receives preganglionic innervation through the oculomotor nerve
Identifier: MP:0004990
Synonyms: abnormal ciliary ganglia morphology; abnormal lenticular ganglion morphology; abnormal Schacher ganglion
Parent terms: is a abnormal parasympathetic ganglion morphology; is a abnormal cranial ganglia morphology
